Organism: Mus musculus (genes given as human orthologs)
Source: Harmonizome dataset MPO Gene-Phenotype Associations
Set type: phenotype
Association: gene-phenotype associations from phenotyping studies of knockout mice
Measurement: association by various assays depending on phenotype

Genes (373):
GBX2, EGR2, PDE4D, ADGRG1, VEGFA, PLAUR, PLCG2, CCR1, CCKAR, LTB4R, ROBO1, PAK4, ADAM17, RAC2, CNN2, ITGA4, NRG1, S100A4, TAX1BP1, OLIG3, DAB1, CCR2, CD151, ARID5B, MDK,
DRD1, CMKLR1, NLRP12, EHD1, TRAF4, SDC4, PAFAH1B1, CHD7, FGFR1, LHX6, AJUBA, CHRD, CYLD, LSP1, F2RL1, RELN, ST3GAL6, ITGA5, CAMP, EDIL3, LHX5, STK4, IL1R1, SPP1, KIT,
TLR5, ABHD2, MAP2K1, GNPAT, CAV1, LILRB4, PIK3R5, SPART, TGS1, ITGB2, OLIG2, JUN, PTK2B, CEND1, APPL1, CAPNS1, CD47, STK25, TLR4, CD69, NCOA3, MARCO, TRAF3IP2, SEMA3C, LTB4R2,
DACT2, MDGA1, KAT6B, STAT6, UHMK1, FAS, FLRT2, SIX1, CD36, WDR1, DOCK1, ARPC3, LBX1, FFAR2, WDPCP, CELSR3, TLR2, CLASP2, AOC3, EGFR, PLXNB2, RAPH1, ESAM, ASTN1, APAF1,
LMNB2, CCR5, NRP1, CD44, ESR1, ECSCR, ROBO4, CXCR2, PHOX2B, DYNC1LI1, NKX2-3, ITGB1, MAPK8IP3, SOX10, NPR1, FYB1, FKTN, FGF2, DDX4, DGCR8, CD22, CD40LG, GNAI2, ROR2, CYTIP,
MAP3K1, NCKAP1, GFRA3, FEZF1, TPBG, ASCL1, FZR1, PAX5, CCRL2, FLOT1, ZFAND5, CSF1, TBX1, VDR, GPR34, ITGB7, MUC2, CXCL12, MYH10, ICAM1, TPSAB1, RIPPLY3, MMP7, SGPL1, EVL,
FOXD3, ARHGEF4, PLEC, CAPN1, GCNT1, DIAPH1, CCR3, RAPGEF1, MYH9, GAB1, BRCA1, NCKAP1L, PDGFRA, CDH5, SELE, CORO1A, NEUROG2, TUBA1A, FKRP, CAPG, PTK2, RAC1, CDKN2C, PON2, PPBP,
SELENOK, ITGA8, MED12, CXCR5, LRP8, SEMA3F, TCOF1, TP53, SELL, TLR9, PIK3CG, LMX1A, NINJ1, F3, THBD, GLI3, MRC2, SH2D3C, CALR, GALNT1, ASS1, CTTN, GLRX, DOCK2, FLT1,
RAX, SLC37A4, SELPLG, NOS1, PAX3, HIF1A, IL18, PLXNA2, FOLR1, ARX, PTGES, GDF3, IL4R, CXCR3, CLIC4, FUT4, UNC5D, KIF2A, INPP5D, FLNB, CRMP1, PALLD, CCR7, CFL1, KCNJ6,
GLB1, CHST2, PLXNC1, TRIO, ILK, EDNRB, MPZ, PPM1A, MYO1F, TRPV2, PRDM1, BMAL1, FGF13, SMAD3, ALDH1A2, DRD2, CCR10, TNS3, TBX21, OTULIN, WNT5A, RAP1A, CTSC, S100A9, B4GALT1,
SORBS3, ST3GAL4, ANGPTL2, SDCCAG8, PEX7, EFNB2, CXCL13, MTSS1, WASL, FCER2, CXCR4, NFE2L2, MPP1, APC2, FGF6, GPR132, HPRT1, NCKIPSD, MAP3K12, CNTNAP2, LGALS3, KIF14, RAPGEF2, MYF5, ZBTB18,
SLC35C1, ZYX, GPSM3, RASSF5, ALOX5, AGER, FNDC3B, ITGAL, PREX1, IL6, EPPK1, FBXO45, FUT7, SCHIP1, EN1, AMOT, SNAI1, FPR2, WAS, UNC5C, KITLG, FPR1, RHOB, CHST4, SOX1,
CSPG4, DCBLD2, SEMA4C, PLA2G10, JMJD6, ITGAM, ITGB3, LMNB1, PDGFRB, CCL13, LITAF, MYO9B, CDKN1A, DLC1, CSF2, YWHAE, PRICKLE1, SYNE2, ADAMTS20, ERBB2, RASGRP4, REL, ARFGEF2, EFNB1, PGGT1B,
ITGA6, PITX2, GIT2, CX3CR1, CADPS2, PSEN1, NDE1, TP53BP2, SIM1, POMK, PIP5K1C, NFKB2, S1PR2, NTRK2, ZEB2, CSF3R, MET, CDKN1B, HOXA1, VIM, TOP2B, PECAM1, FSCN1, RET, NRP2,
FOXC1, MMP28, RNF7, NEDD9, CCDC88A, PLAU, SELP, PARP1, ROCK1, ACTN4, EFNA5, IFNG, PDE4B, SERPINB1, NOS3, S1PR1, ERBB3, PLXND1, GSN, MBOAT7, PTN, ADORA2B, PILRA

Gene set: abnormal cell migration
any anomaly in the movement of cells from one site to another, often occurring during developmental or chemotactic processes (Mammalian Phenotype Ontology, MP_0003091)
Link: http://www.informatics.jax.org/searches/Phat.cgi?id=MP:0003091
